Organism: Homo sapiens
Source: Enrichr library Rare Diseases GeneRIF Gene Lists
Set type: genes associated with a disease
Resource: https://www.ncbi.nlm.nih.gov/gene/about-generif

Genes (28):
IFNG, CRYAB, BMP4, PRELP, SOST, PTH, COL6A1, VKORC1, IL15RA, ENPP1, IL1A, WNT5A, P2RY1, TNFAIP6, ESR1, VDR, COL11A2, TGFB1, ZBTB16, FGFR1, RSPO2, PTCH1, IL1B, COL17A1, GDNF,
BMP2, DKK1, RUNX2

Set: Ossification of the posterior longitudinal ligament of the spine
